Organism: Homo sapiens
Source: miEAA, NPInter mature

microRNAs (1):
- hsa-miR-615-3p

microRNA set: MRPS12
